Gene set: Dyshidrosis
Species: Homo sapiens
Database: Enrichr library PheWeb 2019
Set type: genes mapped to variants associated with a trait
Resource: http://pheweb.sph.umich.edu/

Genes (12):
AP003733.1, ARK2N, CNTN4, FGF21, ITPR1, KCNAB2, MKLN1, MLN, NCKAP5, NRXN1, SOX11, UMAD1
